Organism: Rattus norvegicus
Source: Gene Ontology annotations
Aspect: biological process
Further genes annotated only to more specific terms: 428
Evidence codes: IBA biological aspect of ancestor; IEA electronic annotation; IEP expression pattern; ISO sequence orthology; ISS sequence or structural similarity; TAS traceable author statement

Genes annotated directly (17):
- Col1a1 (collagen type I alpha 1 chain): acts upstream of or within, ISO | involved in, IEA; ISO
- Mmp14 (matrix metallopeptidase 14): involved in, IBA; IEA; ISO
- Npr3 (natriuretic peptide receptor 3): involved in, ISS; ISO
- Bpnt2 (3'(2'), 5'-bisphosphate nucleotidase 2): acts upstream of or within, ISO | involved in, IBA
- Pthlh (parathyroid hormone-like hormone): acts upstream of or within, ISO | involved in, IBA
- Col3a1 (collagen type III alpha 1 chain): involved in, IEP PMID:10373016; IEA
- Ihh (Indian hedgehog signaling molecule): acts upstream of or within, ISO | involved in, IEA; ISO
- Sh3pxd2b (SH3 and PX domains 2B): involved in, IEA; ISO
- Fbn1 (fibrillin 1): involved in, IEA; ISO
- Sox9 (SRY-box transcription factor 9): involved in, ISS; IEA; ISO
- Dll3 (delta like canonical Notch ligand 3): involved in, ISO; ISS PMID:11923214
- Chd7 (chromodomain helicase DNA binding protein 7): involved in, IEA; ISO
- Pkdcc (protein kinase domain containing, cytoplasmic): acts upstream of or within, ISO | involved in, IBA; IEA; ISO
- Tbx3 (T-box transcription factor 3): involved in, ISS; IEA; ISO
- Alx1 (ALX homeobox 1): involved in, TAS PMID:12929931
- Tgfb2 (transforming growth factor, beta 2): acts upstream of or within, ISO | involved in, ISO
- Col1a2 (collagen type I alpha 2 chain): involved in, IBA; ISO

Genes annotated directly: involved in, IEA (9):
Hoxb4, Hoxb9, Bmp7, Hoxd4, Matn3, Hoxd9, Srd5a1, Hoxc9, Srd5a2

Genes annotated directly: acts upstream of or within, ISO (71):
Hoxa11, Tgfbr1, Lgals3, Hexa, Hexb, Wfikkn1, Wfikkn2, Gli2, Gja5, Rassf2, Bmp4, Acp2, Pax1, B3glct, Runx1, Ift80, Ifitm5, Ltbp3, Ctnnb1, Gnas, Chrd, Pth1r, Ift25, Bmp5, Hoxa5,
Vdr, Eif2ak3, Gnaq, Foxc1, Bmi1, Jag2, Rpl38, Fst, Gna11, Smad3, Runx2, Hes7, Ror2, Cacna1s, Acd, Hoxc4, Col9a1, Hoxd11, Gusb, Acvr2b, Tp63, Hoxd13, Gdf11, Fgfrl1, Epha2,
Recql4, Smpd3, Hoxd12, Serp1, Mmp9, Wdr5, Nog, Ash1l, Usp1, Hdac4, Edn1, Pitx1, Rai1, Errfi1, Mir140, Hoxc11, Tle5, Comp, Foxc2, Fam20c, Cdkn1c

Genes annotated directly: acts upstream of or within, ISO | involved in, IEA (5):
Col5a2, Hoxa10, Hoxc10, Hoxd10, Nkx3-2

Genes annotated directly: involved in, ISO (9):
- Col11a2 (collagen type XI alpha 2 chain)
- Col2a1 (collagen type II alpha 1 chain)
- Gdf3 (growth differentiation factor 3)
- Gpr161 (G protein-coupled receptor 161)
- Nfix (nuclear factor I X)
- Pum2 (pumilio RNA-binding family member 2)
- Trappc2 (trafficking protein particle complex subunit 2)
- Trps1 (transcriptional repressor GATA binding 1)
- Zic3 (Zic family zinc finger 3)

Genes annotated directly: involved in, IBA (11):
Hapln1, Col12a1, Vcan, Col18a1, Col27a1, Mmp16, Acan, Bcan, Tfap2a, Hapln2, Ncan

GO term: skeletal system development
The process whose specific outcome is the progression of the skeleton over time, from its formation to the mature structure. The skeleton is the bony framework of the body in vertebrates (endoskeleton) or the hard outer envelope of insects (exoskeleton or dermoskeleton).
Identifier: GO:0001501
Synonyms: skeletal development
Parent terms: is a system development; is a animal gross anatomical part developmental process
Child terms with annotated genes: skeletal system morphogenesis (268); embryonic skeletal system development (151); cartilage development (190); bone development (251)
